Organism: Pseudomonas aeruginosa PAO1
Source: Gene Ontology annotations
Aspect: molecular function
Evidence codes: IBA biological aspect of ancestor; IEA electronic annotation

Genes annotated directly (1):
- pvdE (pyoverdine biosynthesis protein PvdE): enables, IEA

Genes annotated directly: enables, IBA (8):
- PA1810 (ABC transporter)
- PA1811 (solute-binding protein)
- PA2058 (ABC transporter)
- PA4496 (ABC transporter)
- PA4497 (ABC transporter)
- PA4500 (ABC transporter)
- PA4502 (ABC transporter)
- PA5317 (dipeptide ABC transporter substrate-binding protein)

GO term: peptide transmembrane transporter activity
Enables the transfer of a peptide from one side of a membrane to the other.
Identifier: GO:1904680
Parent terms: is a transmembrane transporter activity
